ZIRCONIUM
Homo sapiens, DSigDB

Evidence: text mining of abstracts

Genes named with it (6):
- MAOB (monoamine oxidase B): PMID 24077612, 21514799, 20390190, 23471354, 21951207
- KAT8 (lysine acetyltransferase 8): PMID 24819882, 23482924, 25000271, 24999543, 24099306
- CFB (complement factor B): PMID 23482924, 24368056, 23808838, 23672249, 21780979
- CAD (carbamoyl-phosphate synthetase 2, aspartate transcarbamylase, and dihydroorotase): PMID 21814612, 20305874, 23106772, 24772262, 22432176, 24932121
- CYLD (CYLD lysine 63 deubiquitinase): PMID 21977431, 20521830, 24624958, 22053732, 21886909, 24061739
- KRIT1 (KRIT1 ankyrin repeat containing): PMID 21814612, 20305874, 23106772, 24772262, 22432176, 24932121
